Organism: Mus musculus
Source: Alliance of Genome Resources disease annotations
Evidence codes: IEA electronic annotation; TAS traceable author statement

Associated genes (11):
- Xylt2 (xylosyltransferase II): implicated via orthology, IEA based on XYLT2 (Hsa)
- Xylt1 (xylosyltransferase 1): implicated via orthology, IEA based on XYLT1 (Hsa)
- Enpp1 (ectonucleotide pyrophosphatase/phosphodiesterase 1): implicated via orthology, IEA based on enpp1 (Dre)
- Eln (elastin): marker via orthology, IEA based on ELN (Hsa)
- Gpx1 (glutathione peroxidase 1): implicated via orthology, IEA based on GPX1 (Hsa)
- Vegfa (vascular endothelial growth factor A): implicated via orthology, IEA based on VEGFA (Hsa)
- Cat (catalase): implicated via orthology, IEA based on CAT (Hsa)
- Sod2 (superoxide dismutase 2, mitochondrial): implicated via orthology, IEA based on SOD2 (Hsa)
- Ggcx (gamma-glutamyl carboxylase): implicated via orthology, IEA based on GGCX (Hsa)
- Mmp2 (matrix metallopeptidase 2): implicated via orthology, IEA based on MMP2 (Hsa)
- Abcc6 (ATP-binding cassette, sub-family C member 6): implicated via orthology, IEA based on ABCC6 (Hsa), Abcc6 (Rno), abcc6a (Dre); IEA based on ABCC6 (Hsa) | implicated, TAS (Abcc6<tm1Aabb>) PMID:15888484; TAS (Abcc6<tm1Jfk>) PMID:16135817

Disease: pseudoxanthoma elasticum
A connective tissue disease that is characterized by the accumulation of deposits of calcium and other minerals in elastic fibers, which are a component of connective tissue, this can result in changes in the skin, eyes, cardiovascular system and gastrointestinal system.
Identifier: DOID:2738
Synonyms: Groenblad-Strandberg syndrome; Gronblad Strandberg Syndrome; Incomplete Pseudoxanthoma Elasticum; PXE
Parent terms: is a autosomal recessive disease; is a vascular hemostatic disease; is a connective tissue disease; is a Skin Abnormalities; is a Genetic Skin Diseases
